Relations of Homo sapiens SF3A1 in MSigDB transcription factor motif sets, through Pathway Commons

SF3A1 has its expression controlled by ELK1; GABPA; GABPB2; SP1; YY1.